microRNA set: mitochondrial tRNA modification (GO:0070900)
Species: Homo sapiens
Database: miEAA, GO Annotations indirect mature

microRNAs (106):
hsa-miR-3681-3p, hsa-miR-513a-5p, hsa-miR-1234-3p, hsa-miR-619-5p, hsa-miR-3149, hsa-miR-93-5p, hsa-miR-548w, hsa-miR-5706, hsa-miR-4524a-3p, hsa-miR-548ar-5p, hsa-miR-3615, hsa-miR-548i, hsa-miR-6720-5p, hsa-miR-6512-3p, hsa-miR-664a-5p, hsa-miR-548ad-5p, hsa-miR-6742-3p, hsa-miR-6128, hsa-miR-520d-3p, hsa-miR-6741-5p, hsa-miR-106b-5p, hsa-miR-526b-3p, hsa-miR-520g-3p, hsa-miR-302c-3p, hsa-miR-6776-5p,
hsa-miR-5007-3p, hsa-miR-512-3p, hsa-miR-548b-5p, hsa-miR-106a-5p, hsa-miR-128-3p, hsa-miR-548ap-5p, hsa-miR-766-3p, hsa-miR-6506-5p, hsa-miR-520b-3p, hsa-miR-548ak, hsa-miR-5193, hsa-miR-548o-5p, hsa-miR-1299, hsa-miR-126-5p, hsa-miR-548a-5p, hsa-miR-4795-3p, hsa-miR-218-5p, hsa-miR-548ab, hsa-miR-6853-3p, hsa-miR-302b-3p, hsa-miR-186-3p, hsa-miR-548ae-5p, hsa-miR-5089-5p, hsa-miR-193a-5p, hsa-miR-548y,
hsa-miR-519d-3p, hsa-miR-183-5p, hsa-miR-20b-5p, hsa-miR-4668-5p, hsa-miR-373-3p, hsa-miR-520a-3p, hsa-miR-20a-5p, hsa-miR-4803, hsa-miR-4794, hsa-miR-129-5p, hsa-miR-520c-3p, hsa-miR-548au-5p, hsa-miR-6832-5p, hsa-miR-548h-5p, hsa-miR-508-5p, hsa-miR-590-3p, hsa-miR-27b-3p, hsa-miR-302e, hsa-miR-4793-3p, hsa-miR-548n, hsa-miR-516b-5p, hsa-miR-302d-3p, hsa-miR-548aq-5p, hsa-miR-7107-5p, hsa-miR-372-3p,
hsa-miR-216a-3p, hsa-miR-4782-5p, hsa-miR-548as-5p, hsa-miR-4252, hsa-miR-27a-3p, hsa-miR-5701, hsa-miR-548c-5p, hsa-miR-411-5p, hsa-miR-29b-2-5p, hsa-miR-520e-3p, hsa-miR-4731-5p, hsa-miR-150-5p, hsa-miR-548am-5p, hsa-miR-548j-5p, hsa-miR-548ay-5p, hsa-miR-1206, hsa-miR-17-5p, hsa-miR-302a-3p, hsa-miR-661, hsa-miR-548d-5p, hsa-miR-7703, hsa-miR-875-3p, hsa-miR-559, hsa-miR-4524b-3p, hsa-miR-548bb-5p,
hsa-miR-4775, hsa-miR-6823-5p, hsa-miR-4735-5p, hsa-miR-656-3p, hsa-miR-520h, hsa-miR-5589-5p
